absent sperm fibrous sheath
Mus musculus, Mouse Genome Informatics, Mammalian Phenotype annotations of single-gene genotypes

missing the unique cytoskeletal component of the principal-piece segment of the sperm flagellum which surrounds the axoneme and outer dense fibers and contains two longitudinal columns that are connected by closely organized semicircular transverse ribs

Identifier: MP:0030591
Synonyms: absent fibrous sheath of sperm principal piece; absent sperm flagellar fibrous sheath; absent sperm flagellum fibrous sheath; absent sperm principal piece fibrous sheath; absent sperm tail fibrous sheath
Parent terms: is a abnormal sperm fibrous sheath morphology

Genes whose perturbation gives this phenotype (8):
- Spag17 (sperm associated antigen 17): Spag17<tm1b(KOMP)Wtsi>/Spag17<tm1b(KOMP)Wtsi> PMID:29690537
- Ccdc159 (coiled-coil domain containing 159): Ccdc159<em1Yingz>/Ccdc159<em1Yingz> PMID:38236177
- Fsip2 (fibrous sheath-interacting protein 2): Fsip2<em1Nali>/Fsip2<em1Nali> PMID:34125190
- Lrrc46 (leucine rich repeat containing 46): Lrrc46<em1Cya>/Lrrc46<em1Cya> PMID:35955660
- Cfap69 (cilia and flagella associated protein 69): Cfap69<tm1b(KOMP)Wtsi>/Cfap69<tm1b(KOMP)Wtsi> PMID:29606301
- Ccdc183 (coiled-coil domain containing 183): Ccdc183<em1Osb>/Ccdc183<em1Osb> PMID:37882665
- Dnah2 (dynein, axonemal, heavy chain 2): Dnah2<em1(IMPC)Tcp>/Dnah2<em1(IMPC)Tcp> PMID:33968937
- Mns1 (meiosis-specific nuclear structural protein 1): Mns1<tm1Jw>/Mns1<tm1Jw> PMID:22396656
